Organism: Sus scrofa
Source: Gene Ontology annotations
Aspect: cellular component
Evidence codes: IBA biological aspect of ancestor; IEA electronic annotation

Genes annotated directly (2):
- WDR59 (WD repeat domain 59): part of, IBA; IEA
- CEP192 (centrosomal protein 192): part of, IBA

Further genes annotated to more specific terms (11):
RRAGA, SESN3, SESN2, DEPDC5, SZT2, NPRL2, CASTOR1, WDR24, SESN1, NPRL3, CASTOR2

GO term: Seh1-associated complex
A GTPase-activating protein (GAP) complex that regulates TORC1 signaling by interacting with the Rag GTPase. In S. cerevisiae the complex contains Seh1p, Sec13p, Npr2p, Npr3p, Iml1p, Mtc5p, Rtc1p, and Sea4p.
Identifier: GO:0035859
Synonyms: GATOR complex; SEA complex
Parent terms: is a protein-containing complex
Child terms with annotated genes: GATOR2 complex (9); GATOR1 complex (5)
